Organism: Homo sapiens
Source: Harmonizome dataset DISEASES Curated Gene-Disease Association Evidence Scores
Set type: disease
Association: gene-disease associations by integrating evidence from manual literature curation
Measurement: association by literature curation

Genes (8):
- THBD (thrombomodulin)
- CFI (complement factor I)
- CD46 (CD46 molecule)
- CFHR5 (complement factor H related 5)
- C3 (complement C3)
- CFB (complement factor B)
- DGKE (diacylglycerol kinase epsilon)
- CFH (complement factor H)

Set: hemolytic-uremic syndrome
Xref MGI. (Human Disease Ontology, DOID_12554)
